Cutis Verticis Gyrata, Retinitis Pigmentosa, and Sensorineural Deafness
Homo sapiens, Rat Genome Database disease ontology annotations

Identifier: DOID:9001162
Parent terms: is a sensorineural hearing loss; is a retinitis pigmentosa; is a scalp dermatosis
Evidence codes: IAGP association of genotype and phenotype

Genes annotated directly (1):
- VPS13B (vacuolar protein sorting 13 homolog B): IAGP from ClinVar; IAGP from ClinVar PMID:15141358; IAGP from ClinVar PMID:16648375; 7 more
